Organism: Mus musculus
Source: SMPDB, Enrichment Map gene sets
Note: members projected from human orthologs

Genes (2):
- Acaca (acetyl-Coenzyme A carboxylase alpha)
- Fasn (fatty acid synthase)

Pathway: Fatty Acid Biosynthesis
Identifier: SMP0000456
